# iodide oxidation defect

Organism: Mus musculus
Source: Mouse Genome Informatics, Mammalian Phenotype annotations of single-gene genotypes

thyroid defect in oxidation and organification of iodide

Genes whose perturbation gives this phenotype (1):
- Tshr (thyroid stimulating hormone receptor): Tshr<tm1Rmar>/Tshr<tm1Rmar> PMID:12432094

Identifier: MP:0003501
Parent terms: is a abnormal thyroid gland physiology
